# SUM102PT (part 1 of 2)

Organism: Homo sapiens
Source: Harmonizome dataset Heiser et al., PNAS, 2011 Cell Line Gene Expression Profiles
Set type: cell line
Association: gene-cell line associations by differential expression of gene across cell lines
Measurement: gene expression by microarray

High expression (1798):
ALOX12B, SAMSN1, GJB6, SPRR3, RPTN, LY96, KLK12, KLK13, IL1A, IL33R, CYP2C18, S100A12, CRNN, SLURP1, SYN3, RSAD2, KRT1, KRT10, PLA2G4E, IFI16, ABCA10, SCN3B, CLCA4, LAMP3, FCAR,
EPSTI1, MRGPRX4, MRGPRX3, ALDH1A2, WFDC12, IL18R1, SLC22A3, GYS2, KRT76, KRT78, RDH12, TNFRSF9, CNFN, SPRR1A, PMFBP1, GIMAP8, PAPPA2, CRCT1, CSMD3, CASP1, SPINK7, SPINK5, RXFP1, TREM1, TREM2,
TMPRSS11D, TMPRSS11F, MEP1B, KRTDAP, AZI2, PTPRD, DSG1, CTH, OLAH, CXCL11, TLR2, SBSN, PGLYRP3, SAA1, SPRR2E, SPRR2D, SPRR2A, SPRR2B, RHCG, SP110, GBP5, DCN, SLC2A9, CADM3, SERPINB3,
TRIM21, RIGI, CSTA, OASL, TGM4, FLG, RAB38, SP100, CLDN17, EIF2AK2, AFF4, SNX24, ERCC1, CAB39, WDR41, EPGN, IFIH1, ADGRG2, PHF11, MED18, GIN1, CHRNA9, IL20RB, HBEGF, FER,
FAT2, HINT1, LGALS7, CSNK1A1, KRT12, UBLCP1, TACC2, LORICRIN, ZNF770, PYHIN1, IFIT2, IL1RN, ALOXE3, ITM2B, ALDH1L2, NLRP1, SPRR1B, EFL1, RAET1E, BNC1, PPP2CA, OAS3, ISG15, GJB2, CDC42SE2,
ARHGEF2, CCND2, A2ML1, HTN1, CSNK1G3, CLTB, CAPZA3, OAS2, LCE3E, IRF7, STAT1, RAD50, XTBD1, KRT16, ADRB2, BAK1, MAP1LC3B, PNPLA1, KLK7, XPR1, PRDM1, IFIT5, SLC28A3, FCRLA, SGPP2,
RHBDD1, TMEM154, SYT8, MAPK6, HERC6, MTHFD2L, ARG2, DACH2, BATF2, TG, GLTP, DACT2, KRT6B, FAM27E3, PKP2, PNLIPRP3, THAP1, LARS1, TRIM5, SNRK, ETF1, RABGGTA, DSG3, SDCBP2, BLZF1,
RAB9A, YTHDC2, FRMD4B, UBE2B, RGS2, MXD1, PABIR1, S100A8, RAET1G, TFPI2, RNASE7, MT1X, SAMD9, DDIT3, KRT6A, HSPA9, BIRC3, SNX2, WDFY2, ARPC2, STN1, FEZ1, SLC30A1, GJB5, ARRDC4,
GRPEL2, CREG1, SH3RF2, XDH, DUSP1, RETSAT, OAS1, SLFN5, TNIP1, ARHGAP25, TDRD7, MT1M, IRAK3, IARS1, SERPINB8, TRIM22, WARS1, SESN2, FNTA, EDA2R, MACF1, MBD1, CMKLR2, UPP1, SMAD5,
CASP5, ZNF598, XPOT, IFIT1, TLR3, GPR50, DUSP11, MX1, S100A9, EVI2B, ASNS, KRT6C, CYP4F2, DHX58, CASP4, PHEX, TRIM25, BSG, CDKN1A, IFIT3, IVL, PMAIP1, BMAL1, IFI35, THAP6,
CYP3A4, MR1, DENND2C, ULBP1, EDNRA, PARP14, B4GALT1, TP63, PTER, SRA1, SHC1, SRFBP1, ABLIM3, STAT2, MFAP3, CPEB4, CHAC1, GM2A, OSBPL10, CD55, MT1DP, LIMA1, NFIL3, TGM1, KCTD1,
AMTN, SLC44A5, HMHB1, FBLIM1, BLOC1S2, DAPP1, CYP27B1, YIPF5, DTX3L, PTP4A1, MMP8, EREG, PPP1R1C, TMBIM1, TGM3, PHACTR3, TMPRSS11B, TRIM14, ST6GALNAC3, UBE2F, INSC, GCNT4, TRPM6, NCF2, NDUFS4,
WFDC5, RNF14, LCE3D, HSPA4, MAOA, PARP9, SH2D2A, USP18, PML, CDH16, EPB41L4B, OR10S1, FOS, FAS, GTPBP2, FAM135A, PRKAB2, ALG2, KRT2, ANKFN1, GSTO1, CDH8, S100A7, STARD5, CXCL10,
SERPINB7, PRKG2, CALML3, RYR2, AQP9, SLAMF7, LIPK, UBAP1, KRT24, FAM25A, CCL20, MAMDC2, SERPINB13, PDLIM4, C3AR1, MT1H, RNF170, MCC, HRNR, SERPINB12, WASHC4, ST6GALNAC1, KCNJ15, STAMBP, UBE2D2,
MRPL1, EIF1B, TMEM40, TTC1, SAMD9L, SLC7A11, VRK2, ACBD6, BTG4, ARHGEF4, RRM2B, S100A7A, GNA15, PHPT1, ZCCHC10, SLC9A9, KRT17, IFI44L, FLRT2, CCNG1, RBP4, LAMB3, METTL5, FGD6, PSAT1,
CDKL3, AMPD3, RIOK3, SCNN1B, ANKRD29, FABP5, VNN3P, CFHR3, PTPN12, KRT14, CAPN3, SLC22A15, MDM2, TBC1D2, TICAM2, TNFAIP8, ERRFI1, TNFSF4, NRBF2, THG1L, THBD, OTUD6A, MARCHF3, DDB2, LAD1,
WDR36, PTGS1, P2RX7, PGLYRP4, DSC3, TM4SF19, SIL1, DSP, STK24, DHRS1, STOM, ATP6V0E1, PI3, OSBPL6, PLEKHG1, NFX1, GPR87, IFI6, KRT5, MOCOS, ZPLD1, KLHL29, ETS2, AGTRAP, SQOR,
DUOX2, MT1B, NME5, GBP3, CYP2R1, ISG20, ABCA9, RRAD, FOXL2, APBB2, SLC46A1, MICAL2, REG1A, PERP, SLC38A1, P4HA2, IL18, KLF4, DUSP7, USP41P, BBOX1, NDRG1, SV2B, IFI27, EXOSC1,
PRSS3, TAAR2, SLC33A1, TMEM33, CNOT6, PRSS2, PFDN1, ZBTB16, FETUB, EFNB1, SLC31A2, TXNDC17, SLC31A1, BTBD16, ABCD2, ALOX5AP, SLMAP, APTX, KLK11, MAT2B, RIN1, MAST4, RPL10L, CAST, MBD2,
GDA, LAT2, KCNG1, ZNF593, MCTP1, PTGS2, IL4R, CCNA1, GBP6, NOCT, STK17A, RAB3GAP1, SCNN1G, P2RY1, PAG1, CFHR4, SLC6A15, SLC49A4, KIF21B, FOXA2, SARS1, PLEKHA1, SAR1B, TM7SF3, CSNK1G1,
PCK2, SRP19, MFGE8, CLTRN, TMEM140, CES2, PSMD9, KRT10-AS1, TAF7, IGFBP7, CLGN, NLRP10, GCNT3, DUSP22, KPRP, PANK3, ETFRF1, ACOT7, ZC3H12C, PDCD1LG2, NUDCD2, CD14, CEBPG, MT1G, SOD2,
BBS12, ATG12, ZC3H7A, KISS1R, GARS1, FARSB, CFAP251, PPP1R14C, GLRX, AVEN, CYP3A7, FXN, PRLHR, BCHE, FKBP5, MT1E, UBC, RAET1L, OR7A5, EIF4EBP1, SH3TC1, COPS8, ANXA2P1, CFAP53, GTF2H5,
CCNYL2, RAC2, CYP24A1, RTP4, PLCH2, ATP10B, SLC10A6, LINGO2, F5, GRID1, STK32A, SULT1E1, RAB10, IL24, COL8A1, CLASP1, SSR3, MTHFD1L, LAMA1, LAMA3, IFNGR1, EYA4, FOXC2, YARS1, PSTK,
HEPHL1, CYP3A5, PALLD, SPATA18, CEL, ISCU, AP3S1, SCEL, TAFA2, TMEM45A, FLI1, CD163L1, RAB14, S100A2, SAT1, NR3C1, FBXL5, ATP10D, PIGV, TP53I3, MT1F, RNF180, BAIAP2L2, MINK1, TRIB3,
LIPN, PTPDC1, FBXW5, UNC5B, ZMAT3, DEFB117, KRTAP4-3, PTPN13, SH3KBP1, NCOA7, HTRA1, GPM6B, PPARGC1A, NUDT2, NIT1, SLK, OGFRL1, CLDND1, RSL1D1, SLC10A5, TSLP, TMPRSS11E, AMD1, CAMP, RBM18,
VSIG1, SLU7, MAT2A, EIF1, METTL8, CARS1, CANX, MPO, SMOC1, PNPT1, HSPA5, MT2A, ABHD5, CHIC2, DUSP10, UQCRQ, COBLL1, SH2D3A, TENT2, EIF4EBP3, DIAPH1, OSBPL8, EPB42, SLC3A2, PLAT,
REC8, SIRPB2, FZD6, SERPINB5, PCGF5, DHRS7, MORC3, RHOD, MYOT, CD86, CEACAM19, CLCA2, PLSCR1, LYPD5, FBXO11, DSC2, UCHL3, SLC38A2, MMP13, LAMC2, KLK10, IRAK1BP1, HTR7, SLC25A46, ETV7,
IGFL3, RGS20, SGTB, MTIF3, SETDB2, RPGR, ADAM23, TEK, OR4P4, TRIM72, TBCEL, RPL6, ATF6, ARL8B, MICALL1, SEPTIN10, EOMES, LAPTM5, CHMP5, ATAD1, TNNI2, KLRC3, PNRC1, KRT3, NUMB,
UBE2V2, TARS1, PCNP, ITGA6, SLC27A6, ARL4D, SERPINB2, RPL13A, CDCP1, EPRS1, NR1D1, LYRM7, RPL22L1, SCOC, IFI44, RNF126, OPTN, ADGRE2, NEDD1, HEY1, SCLT1, MMP10, CDA, RPL7A, HIVEP2,
CLOCK, DUOXA1, RNASEH2B, ARHGAP26, IRF6, TPT1, TXNIP, RNF217, CEBPD, MAFB, COL4A6, TMOD3, SAMD5, KPNA1, FBXL17, SERPINA12, MYCBP2, NFE2L2, HSPBAP1, CPNE8, STC2, S100A10, VPS4B, SLC6A9, ABLIM1,
HPGD, DSCAM, DELEC1, USO1, HPS5, DUSP14, WDR45, APC, PDPN, FABP4, TXNDC9, NEFL, RPS6KA2, MMP19, SFN, XPC, AMELY, TTLL11, RAB11FIP2, DSE, RFESD, KLF9, PLAC8L1, LANCL3, SNAI2,
SERPINB4, LIAS, NOTCH1, BET1, DUOX1, CALHM5, ABCA6, SLC30A8, TMEM69, IGFL1, SULF1, TRAV20, AFAP1L1, ITGB4, OSTF1, TMEM156, KCNAB1, TNFAIP3, LRRFIP1, LCE1E, EGR1, GLRA4, SRP72, IFITM3, RNF145,
LTBP1, UCN2, CTSC, DNAJC15, CCDC90B, HSD17B12, PPP4R1, NFXL1, RGS12, NPTX2, B3GNT2, VNN1, ZFAND2B, PI4K2A, FBXO39, SPRR2F, MRPL41, SPINK6, CYP4F3, IL1B, HSD17B2, MAP2K1, NDUFA12, CYB5R1, ADM2,
PIK3R1, UFM1, KCNQ3, SCG5, PTAR1, ZFAND1, AVPI1, GNG5, NARS1, LYPLAL1, LIPG, STX17, GSDME, VEGFA, MPZL2, IRX4, DNAJB9, TBX18, FBXO22, PMCH, DCTN4, LEPR, IGLV3-21, CDH4, SOX15,
PANX1, RBM22, SGMS2, QKI, PFDN2, RNF144B, SH3TC2, TCEA1, MMP28, GPR68, ERN1, ANGPTL4, TNS4, RAB18, SURF2, TMTC1, PTAFR, KLRC1, IL13RA2, COL17A1, WDR13, VAV2, TRIM49, EBAG9, LIMS1,
SLPI, PRNP, BTBD10, KLF5, ZBED2, MRRF, ACOT11, RNF149, MT1A, HOXA9, NDEL1, MARS1, DMXL1, ACYP2, RECQL, DNAI3, GPR119, RBM41, MRPL22, UBE2L6, ZRSR2, PCSK1, PJA2, VDAC1, SLC47A2,
ASPA, ARHGAP5, GIMAP2, AP4E1, RIC3, MRPL54, SERPINE2, NDFIP1, STAT4, GAST, PTPRE, BAIAP2L1, COL4A5, ROS1, SYTL1, SERINC2, NCOA4, CPXCR1, HOXB9, TUBAL3, CASP8, IL31RA, OR10V1, TCERG1L, GJB3,
AMMECR1, PLAG1, PGF, RAB27B, SLC20A2, FSHB, DPH3, DUSP23, PPP4R3B, FZD10, HSPA4L, MAN2A1, ZNF561, SLCO1B3, JAZF1, TGFBR2, ATP2B1, ARL4A, PLRG1, SAP30L, SLC22A1, RAB27A, PURA, RNH1, ATF1,
SSH1, PRDM14, KDR, ATP6V1D, SACK1A, TES, CCDC69, E2F7, TMEM98, STIM2, PSTPIP2, PPP2R5B, OR5AS1, TRIM35, AHNAK, SPACA5B, PGM2, AIG1, MEFV, GANC, TGM5, JUNB, TNFSF18, KIF27, S100A14,
TXN, PRKAG2, CDC23, FGD4, AIM2, NEB, MYO1B, PXN, PSEN1, SLC7A5, SH3BGR, SERPINB1, AJAP1, ZNF410, GPHB5, FYN, TRIM7, KCTD12, NMI, CCN6, THSD1, OSBP2, GBP1, ARL14, KRT13,
GGNBP2, RALB, ATG7, MAFF, SACK1B, SLC16A12, KLF6, CYP4F11, POLK, CLIC2, RPL9P7, SVEP1, NUDT10, KLF3, PARP10, RPS27L, EEF1B2, USP29, FDX1, TIPRL, KRT77, PLEK2, CAMLG, GNAI1, ANTXR2,
NUDT12, PCNX1, LCE2A, HACD4, PHLDA3, VCPIP1, PPP1R15A, RBM27, TFG, ARL2BP, CALB1, CLIC4, HUS1, OR7A17, SAA3P, MED21, CHMP4C, STX6, OR4K17, DNER, PITX1, TIPE3, ANXA2, GRAP, IGHD,
PLXNA2, CTBS, ZAR1, ADAR, ANXA3, CSTB, BACH2, CARD11, TJP2, RARS1, HES2, EIF3M, CCL5, RNF19B, CLDN16, OTUD4, KLF7, AASDHPPT, KLC3, PON2, FLRT3, RACK1, ZNFX1, RAMP3, PARD6G,
PRSS1, MCL1, TCOF1, RNF125, PYROXD1, STON2, H1-0, SCN3A, INTS12, ALOX15B, SLC6A14, DGKA, ZNF213, DCLK1, CYP2C19, BBS7, RXRG, ELL2, ALS2CL, CLDN1, FMO9P, CLTCL1, RBCK1, MYO5A, FBN2,
SLC15A4, PTK2B, STARD4, CHRNB1, FBXO28, KRT36, PCBD2, KLHL20, KLHL2, MRPS6, RPL31P10, MAF, COL7A1, GADD45A, NACA, GAB3, MCTP2, ZC3H8, EDF1, SESN3, OCIAD2, PLK3, RRAGA, GNPAT, TUT7,
MYO1E, DPP4, RAD9B, ERCC6, MLKL, FAM3D, SLITRK2, PPY2P, KLC1, PTX3, RRAS2, HERC5, PHYHIPL, CCDC50, RSPO2, OFD1, NKAP, DOP1A, GPSM2, EXOC6B, PER1, PTPRM, TRIM29, CDADC1, PTPN14,
SLC9A1, UBE2E1, NT5E, KLK1, RBMS2, ZCCHC7, ELK3, SDC4, GUF1, GLRX3, ATP2A2, USP31, OLFM4, TENT5B, NLRP3, COL21A1, HIF1A, TRAM1, TATDN3, PRSS21, RGS5, CELP, GTF2H1, RPS14, SPRY4,
PIK3C2G, SLC22A5, FEM1B, FPR1, DLX5, RPL35, RNF13, KRT34, TINF2, CTNNBIP1, PLP2, CDSN, CHST2, SPSB1, KIF5B, OR3A3, ZNF215, FCRLB, PABPC3, TXNDC15, SLC35A4, SEC24A, PSPH, ZNF319, S100A11,
FAM24B, IK, IFRD1, ZFYVE9, GPX1, PPIL3, LARP6, PAQR5, ERCC8, CD1B, TENT5D, ALDH7A1, ABCA12, BLID, APOL6, CARD6, RASSF6, MACROH2A1, MTSS1, UIMC1, NHLH2, SPTLC3, TMEM71, PNPLA4, PTF1A,
MAPKBP1, CYP4F22, PLD5, SPAG17, BACH1, CHURC1, DMKN, MYC, MGST2, PGGT1B, ZNF658B, NME7, HS3ST4, LY75, LRRC28, CREB3, MIA2, HAX1, CLCN4, SLITRK6, GPM6A, FYRD1, LARP1, PARP11, SPTLC1,
ELK4, PIGB, SNX19, HMMR, RAB5A, RAB1A, SLC7A1, PPL, HERC3, RPS15, ALDH3A1, IGF2BP2, MPZL1, PSMD14, SERPINA1, DEFA5, CFLAR, KLRC2, GNPDA2, SLC20A1, MYD88, SRPX2, RPS27, ITGA3, SLC12A6,
SLC26A2, GCNA, SPIRE1, SAMHD1, COG5, CLN5, CDC34, PPP2R2B, RPL12, ZNF750, NEDD4, HRAS, MME, NSMAF, USP25, TJP1, JAG1, KYNU, EDN3, IPO13, IRAK2, OR2L13, TGFA, LTBR, PPP2R2A,
CRLF1, OR51B6, RAB6A, ETHE1, ZRSR2P1, COG3, IL6, MN1, GOLT1B, GPR85, QTMAN, CDH13, WTAP, NSD1, OR4K1, MARK3, CDK7, TPK1, GRHL3, SBDS, KLF13, IGLV5-52, SIPA1L1, LZIC, KRTAP19-2,
USP53, HAS1, CHST5, GJA3, NDE1, PHLDA1, DDIT4, IL10RB, REXO2, ART5, ACTR3, ACE2, GFPT1, NSMCE1, CD226, RPS20, CLEC4G, P2RY8, PXK, ZNF37A, TBC1D9B, ZNF79, TMEM61, FEM1C, MED31,
KRT75, FOXQ1, APRT, NEK1, RIOX2, SFXN4, SNAPC3, RPL26, MDFI, FLNB, PLEKHG5, ELAC1, TRIM38, HOXD8, BDNF, CLIP4, PRKAG1, SFRP1, CD36, RNF175, RNF41, SLC41A3, DECR1, BICD2, PLEKHN1,
CYP39A1, G3BP1, CYB5D2, WNK1, ZXDB, MAP4K4, PPP1R16B, AOX1, PNPLA8, ARTN, NNMT, PPFIBP1, ADRA1B, INPP1, POF1B, MKKS, EHBP1, YPEL5, DUSP5, CSF1R, ITGA5, ANXA1, MED8, B3GNT5, PROCR,
HMGA2, ADAMTS7, EXOC1, MKX, STOML1, ZNG1B, FCHO2, CFHR2, CDS1, HOMER1, ASCC3, AP1S3, CH25H, SPA17, PRDX6, B2M, SMARCAL1, ESD, RAB32, MTDH, EDAR, RTN4, ROBO1, RCBTB2, CCDC122,
IQGAP1, SIRPB1, CAVIN2, ASS1, HPCAL1, PTPRZ1, MSMB, HBZ, POSTN, OTUD1, CD82, FOXN2, TNFRSF10B, KLHL31, TRIP12, MGST1, CDK8, TRAF3IP2, SLC39A2, ATP5MK, SH3PXD2B, FBXW7, TANK, TSPAN7, LRRFIP2,
EIF3E, FAM89A, TUT4, ZNF185, KCMF1, YIPF4, GEMIN8, PRSS12, PRMT8, LYAR, LMAN2, ACP5, CHRNA6, SPMAP2, ASB1, KRTAP19-6, ACY1, RPL9, BABAM2, TCF12, ELF1, PCDHB4, IRX1, SSR1, CDKL5,
RUNDC3A, WNT7A, OMD, MET, GSTA4, SLC67A1-AS, PQBP1, RPS17, PPY, PIGA, ZBTB43, RPS27A, LTA4H, SLC37A2, CRYBG2, UAP1, KLF10, FAHD1, PPTC7, NKX2-5, OVCH1, MPV17, OSTM1, PDLIM7, MTO1,
HIPK3, DPH5, NCAM1, CHRM2, EIF1AY, PDZK1IP1, CD164L2, MYBPC1, PARP12, MC2R, CD274, DUSP6, SDCCAG8, CD59, CDC42, IGF2R, DYNLT3, ZNF502, FMNL2, TICAM1, MEF2A, BBS10, TSHZ2, FHOD3, AK3,
SCFD1, RPL11, ZNF510, DNAJC3, RPL37A, AKR1C8, APOBEC3H, CRADD, IL18RAP, PLAAT2, CSH1, BEST2, PRDX5, MRPL40, TNFSF15, AHR, CDK2AP2, TMSB10, GADD45B, DEFB119, DCTN2, ARHGAP9, TLR4, SLCO2B1, PTCD2,
EIF2S1, CCPG1, TPBG, ZFAND5, SLC1A3, OR1M1, CNGA4, YAP1, EGFR, DMRTC2, CDKL2, WBP4, OR6B2, MRGPRE, MEIS1, CD7, RPL24, PSKH2, CLIP1, TTC23, TMEM79, HGSNAT, NPM1, GZMH, CCDC51,
MVP, S100A16, SLC22A4, LAMB1, ANKRD35, ASAH2B, ATOX1, EXOSC8, CDH3, CNTN1, ITPKC, ACP3, FNDC3A, PLS3, GLRX2, UBTD2, KPNA4, KRTAP13-1, ZNG1E, STK3, SIAE, TIMM9, SLC15A3, TMEM176A, NCKAP1,
PPCS, LAG3, EMX2, SPCS3, TRUB1, IGLV10-54, SHMT2, MAP4, OR2A5, CLEC2B, RPL23, KRT74, CYLD, FAM43A, ATF3, YARS2, PPIC, LUZP1, ZNF271P, EDEM1, SH3PXD2A, SDHAF3, CDC42BPA, STX8, COMMD10,
PDS5A, ZNF33B, CCDC91, ATP5IF1, THAP2, SYNE1, CCNB1IP1, IL1RAP, SACK1F, PCNX2, NKIRAS1, SLC36A1, RAP1B, OR5M9, SEC14L2, USP40, NXNL1, TTC12, PTGIR, UBE2R2, KRT42P, USP15, THOC3, MICAL1, TUBB6,
RPL10A, BIRC2, CYCSP52, DCUN1D5, ITGA2, KATNA1, ANKRD50, WASF1, CD109, PALM2AKAP2, NKX2-4, FOSL2, NEUROD1, RRP12, RXYLT1, MTX3, EMB, FGG, NECTIN1, PRAM1, YAF2, BMP2K, AKAP11, DR1, LRIG3,
HMGCL, CEPT1, NCF4, CDC26, EBF2, SMC5, IRF1, TMCC3, PLEKHJ1, ZBTB38, NAB1, SEC61A1, RPL13, DNAJB5, BPESC1, LAP3, SLC12A4, RPL4, KIF3A, BMAL2, NBEAL1, EEA1, CST3, SRGAP1, GNG8,
PPP4R3A, OR1L6, EXOC3L2, SNAI3, ABCG1, PPP1R3C, ZNF281, COMMD6, LDHA, OR10G8, S100A6, PTEN, TFEB, CNN2, DEF6, PXT1, OR52E2, HDDC2, EIF2S2, NAV2, ODAD2, RPLP0, OR2Z1, POLH, CNIH4
